FMN adenylyltransferase activity
Gallus gallus, Gene Ontology annotations

Catalysis of the reaction: ATP + FMN = diphosphate + FAD.

Identifier: GO:0003919
Synonyms: ATP:FMN adenylyltransferase activity
Parent terms: is a adenylyltransferase activity
Aspect: molecular function
Evidence codes: IBA biological aspect of ancestor; IEA electronic annotation

Genes annotated directly (1):
- FLAD1 (flavin adenine dinucleotide synthetase 1): enables, IEA; IBA
